TG(22:5(7Z,10Z,13Z,16Z,19Z)/18:0/22:5(7Z,10Z,13Z,16Z,19Z))
Homo sapiens, Harmonizome dataset HMDB Metabolites of Enzymes

Link: http://www.hmdb.ca/metabolites/HMDB55813
Set type: metabolite
Association: protein-metabolite associations by manual literature curation
Measurement: association by literature curation

Genes (34):
APOA1, APOA4, APOA5, APOB, APOC3, APOE, CD36, CEL, CES1, CETP, CPT1A, CPT1B, CPT2, DGAT1, DGAT2, LIPA, LIPC, LIPE, LIPF, LIPG, LPL, MGLL, MOGAT1, MOGAT2, MOGAT3,
MTTP, P4HB, PLB1, PNLIP, PNLIPRP1, PNLIPRP2, PNPLA3, PNPLA4, SLC27A1
